Organism: Homo sapiens
Source: Harmonizome dataset HMDB Metabolites of Enzymes
Set type: metabolite
Association: protein-metabolite associations by manual literature curation
Measurement: association by literature curation

Genes (120):
- AGK (acylglycerol kinase)
- AKAP13 (A-kinase anchoring protein 13)
- ARAF (A-Raf proto-oncogene, serine/threonine kinase)
- ARHGAP29 (Rho GTPase activating protein 29)
- ARHGAP45 (Rho GTPase activating protein 45)
- ARHGEF2 (Rho/Rac guanine nucleotide exchange factor 2)
- ARHGEF28 (Rho guanine nucleotide exchange factor 28)
- AWAT1 (acyl-CoA wax alcohol acyltransferase 1)
- AWAT2 (acyl-CoA wax alcohol acyltransferase 2)
- BRAF (B-Raf proto-oncogene, serine/threonine kinase)
- CDC42BPA (CDC42 binding protein kinase alpha)
- CDC42BPB (CDC42 binding protein kinase beta)
- CDC42BPG (CDC42 binding protein kinase gamma)
- CDIPT (CDP-diacylglycerol--inositol 3-phosphatidyltransferase)
- CDS1 (CDP-diacylglycerol synthase 1)
- CDS2 (CDP-diacylglycerol synthase 2)
- CEL (carboxyl ester lipase)
- CHN1 (chimerin 1)
- CHN2 (chimerin 2)
- CHPT1 (choline phosphotransferase 1)
- CIT (citron rho-interacting serine/threonine kinase)
- DAGLA (diacylglycerol lipase alpha)
- DAGLB (diacylglycerol lipase beta)
- DEF8 (differentially expressed in FDCP 8 homolog)
- DGAT1 (diacylglycerol O-acyltransferase 1)
- DGAT2 (diacylglycerol O-acyltransferase 2)
- DGAT2L6 (diacylglycerol O-acyltransferase 2 like 6)
- DGKA (diacylglycerol kinase alpha)
- DGKB (diacylglycerol kinase beta)
- DGKD (diacylglycerol kinase delta)
- DGKE (diacylglycerol kinase epsilon)
- DGKG (diacylglycerol kinase gamma)
- DGKH (diacylglycerol kinase eta)
- DGKI (diacylglycerol kinase iota)
- DGKK (diacylglycerol kinase kappa)
- DGKQ (diacylglycerol kinase theta)
- DGKZ (diacylglycerol kinase zeta)
- GAL3ST1 (galactose-3-O-sulfotransferase 1)
- GMIP (GEM interacting protein)
- KSR1 (kinase suppressor of ras 1)
- KSR2 (kinase suppressor of ras 2)
- LIPC (lipase C, hepatic type)
- LIPE (lipase E, hormone sensitive type)
- LIPF (lipase F, gastric type)
- LIPG (lipase G, endothelial type)
- LPL (lipoprotein lipase)
- MOGAT1 (monoacylglycerol O-acyltransferase 1)
- MOGAT2 (monoacylglycerol O-acyltransferase 2)
- MOGAT3 (monoacylglycerol O-acyltransferase 3)
- MYO9A (myosin IXA)
- MYO9B (myosin IXB)
- PCYT1A (phosphate cytidylyltransferase 1A, choline)
- PDZD8 (PDZ domain containing 8)
- PGS1 (phosphatidylglycerophosphate synthase 1)
- PITPNM1 (phosphatidylinositol transfer protein membrane associated 1)
- PLCB1 (phospholipase C beta 1)
- PLCB2 (phospholipase C beta 2)
- PLCB3 (phospholipase C beta 3)
- PLCB4 (phospholipase C beta 4)
- PLCD1 (phospholipase C delta 1)
- PLCD3 (phospholipase C delta 3)
- PLCD4 (phospholipase C delta 4)
- PLCE1 (phospholipase C epsilon 1)
- PLCG1 (phospholipase C gamma 1)
- PLCG2 (phospholipase C gamma 2)
- PLCH1 (phospholipase C eta 1)
- PLCH2 (phospholipase C eta 2)
- PLCZ1 (phospholipase C zeta 1)
- PLEKHM1 (pleckstrin homology and RUN domain containing M1)
- PLEKHM1P1 (pleckstrin homology and RUN domain containing M1 pseudogene 1)
- PLEKHM3 (pleckstrin homology domain containing M3)
- PLPP1 (phospholipid phosphatase 1)
- PLPP2 (phospholipid phosphatase 2)
- PLPP3 (phospholipid phosphatase 3)
- PNLIP (pancreatic lipase)
- PNLIPRP1 (pancreatic lipase related protein 1)
- PNLIPRP2 (pancreatic lipase related protein 2 (gene/pseudogene))
- PNLIPRP3 (pancreatic lipase related protein 3)
- PNPLA2 (patatin like domain 2, triacylglycerol lipase)
- PNPLA3 (patatin like domain 3, 1-acylglycerol-3-phosphate O-acyltransferase)
- PNPLA4 (patatin like domain 4, phospholipase and triacylglycerol lipase)
- PRKCA (protein kinase C alpha)
- PRKCB (protein kinase C beta)
- PRKCD (protein kinase C delta)
- PRKCE (protein kinase C epsilon)
- PRKCG (protein kinase C gamma)
- PRKCH (protein kinase C eta)
- PRKCI (protein kinase C iota)
- PRKCQ (protein kinase C theta)
- PRKCZ (protein kinase C zeta)
- PRKD1 (protein kinase D1)
- PRKD2 (protein kinase D2)
- PRKD3 (protein kinase D3)
- RACGAP1 (Rac GTPase activating protein 1)
- RAF1 (Raf-1 proto-oncogene, serine/threonine kinase)
- RAPGEF2 (Rap guanine nucleotide exchange factor 2)
- RASGRP1 (RAS guanyl releasing protein 1)
- RASGRP2 (RAS guanyl releasing protein 2)
- RASGRP3 (RAS guanyl releasing protein 3)
- RASGRP4 (RAS guanyl releasing protein 4)
- RASSF1 (Ras association domain family member 1)
- RASSF5 (Ras association domain family member 5)
- ROCK1 (Rho associated coiled-coil containing protein kinase 1)
- ROCK2 (Rho associated coiled-coil containing protein kinase 2)
- SGMS1 (sphingomyelin synthase 1)
- SGMS2 (sphingomyelin synthase 2)
- SNTG1 (syntrophin gamma 1)
- STAC (SH3 and cysteine rich domain)
- STAC2 (SH3 and cysteine rich domain 2)
- STAC3 (SH3 and cysteine rich domain 3)
- TNS2 (tensin 2)
- TRPC3 (transient receptor potential cation channel subfamily C member 3)
- TRPC6 (transient receptor potential cation channel subfamily C member 6)
- TRPC7 (transient receptor potential cation channel subfamily C member 7)
- UNC13A (unc-13 homolog A)
- UNC13B (unc-13 homolog B)
- UNC13C (unc-13 homolog C)
- VAV1 (vav guanine nucleotide exchange factor 1)
- VAV2 (vav guanine nucleotide exchange factor 2)
- VAV3 (vav guanine nucleotide exchange factor 3)

Set: DG(20:4(8Z,11Z,14Z,17Z)/22:6(4Z,7Z,10Z,13Z,16Z,19Z)/0:0)
Link: http://www.hmdb.ca/metabolites/HMDB07556
